Gene set: regulation of hematopoietic stem cell differentiation (GO:1902036)
Species: Danio rerio
Database: FishEnrichr library GO Biological Process GeneRIF
Set type: genes linked to the term through PubMed papers that mention both

Genes (10):
calr, cxcl8a, cyp27b1, ism1, klf9, rspo1, urb2, vdra, vegfaa, wnt16
